Organism: Xenopus laevis
Source: Gene Ontology annotations
Aspect: molecular function
Evidence codes: IEA electronic annotation; ISS sequence or structural similarity

Genes annotated directly (1):
- agk.S (acylglycerol kinase S homeolog): enables, IEA; ISS

Genes annotated directly: enables, IEA (11):
- agk.L (acylglycerol kinase L homeolog)
- dgka.L
- dgkb.L
- dgkd.L
- dgkd.S
- dgke.L
- dgke.S
- dgkk.L
- dgkq.L
- dgkq.S
- dgkz.S

GO term: ATP-dependent diacylglycerol kinase activity
Catalysis of the reaction: a 1,2-diacyl-sn-glycerol + ATP = a 1,2-diacyl-sn-glycero-3-phosphate + ADP + H+.
Identifier: GO:0004143
Synonyms: diacylglycerol kinase activity (ATP)
Parent terms: is a lipid kinase activity; is a phosphotransferase activity, alcohol group as acceptor
